TYRO3 (TYRO3 protein tyrosine kinase)
Homo sapiens, KEA3, Cheng.PPI library

Content: binding partners compiled by Cheng and colleagues

Interacting proteins (9):
SRC, LNX1, COPS5, FYN, PROS1, PIK3R1, YES1, IKBKG, GAS6
